Organism: Drosophila melanogaster
Source: Alliance of Genome Resources disease annotations
Evidence codes: IEA electronic annotation

Associated genes (1):
- Ent1 (Equilibrative nucleoside transporter 1): implicated via orthology, IEA based on Slc29a1 (Mmu)

Disease: diffuse idiopathic skeletal hyperostosis
A calcinosis that is the calcification or a bony hardening of ligaments in areas where they attach to your spine.
Identifier: DOID:6652
Synonyms: ankylosing vertebral hyperostosis with tylosis; DISH; disseminated idiopathic skeletal hyperostosis; Forestier's Disease; Forestier disease; Forestier Rotes disease
Parent terms: is a calcinosis; is a hyperostosis; is a Spinal Osteophytosis
